Organism: Arabidopsis thaliana
Source: Gene Ontology annotations
Aspect: molecular function
Evidence codes: EXP inferred from experiment; IDA direct assay; IEA electronic annotation

Genes annotated directly (6):
- 5PTase12 (Endonuclease/exonuclease/phosphatase family protein): enables, IDA PMID:15574849; IEA
- 5PTASE13 (Endonuclease/exonuclease/phosphatase family protein): enables, IDA PMID:15574849; IEA
- 5PTase14 (endonuclease/exonuclease/phosphatase family protein): enables, IDA PMID:15574849; IEA
- FRA3 (Endonuclease/exonuclease/phosphatase family protein): enables, EXP PMID:15539468; IEA
- IP5PI (inositol polyphosphate 5-phosphatase I): enables, EXP PMID:11402208; IEA
- IP5PII (myo-inositol polyphosphate 5-phosphatase 2): enables, EXP PMID:11340187; IEA

GO term: inositol-1,4,5-trisphosphate 5-phosphatase activity
Catalysis of the reaction: 1D-myo-inositol 1,4,5-trisphosphate + H2O = 1D-myo-inositol 1,4-bisphosphate + phosphate.
Identifier: GO:0052658
Parent terms: is a inositol-polyphosphate 5-phosphatase activity
